Structure: AS7
Species: Caenorhabditis elegans
Database: Alliance of Genome Resources curated wild-type expression
Description: Ventral cord motor neuron, innervates dorsal muscles, no ventral counterpart
Identifier: WBbt:0003909
Parent terms: is a ventral cord neuron; is a AS neuron

Genes expressed here (32):
- ceh-44 (Homeobox protein cut-like ceh-44): (L4 larva Ce, expression assay) PMID:32814896
- ceh-30 (Homeobox protein ceh-30): (L4 larva Ce, in situ reporter) PMID:32814896
- ceh-20 (Homeobox protein ceh-20): (L4 larva Ce, expression assay) PMID:32814896
- ceh-21 (Homeobox protein ceh-21): (L4 larva Ce, in situ reporter) PMID:32814896
- unc-62 (Homeobox protein unc-62): (L4 larva Ce, in situ reporter) PMID:32814896
- coq-8 (Atypical kinase coq-8, mitochondrial): (Nematoda Life Stage, in situ reporter) PMID:16412698
- unc-4 (Homeobox protein unc-4): (L4 larva Ce, expression assay) PMID:32814896
- ceh-100 (Homeobox domain-containing protein): (L4 larva Ce, expression assay) PMID:32814896
- ceh-38 (Homeobox protein ceh-38;One cut domain family member): (L4 larva Ce, in situ reporter) PMID:32814896
- lin-39 (Homeobox protein lin-39): (L4 larva Ce, in situ reporter) PMID:32814896; (Nematoda Life Stage, in situ reporter) PMID:35226663; 1 more
- ceh-82 (Homeobox domain-containing protein): (L4 larva Ce, in situ reporter) PMID:32814896
- ceh-18 (Homeobox protein ceh-18;POU domain protein): (L4 larva Ce, in situ reporter) PMID:32814896
- ceh-88 (Homeobox domain-containing protein): (L4 larva Ce, in situ reporter) PMID:32814896
- zfh-2 (Zinc Finger and Homeobox;Zinc finger homeobox protein 4;Zinc finger protein): (L4 larva Ce, expression assay) PMID:32814896
- ceh-39 (Homeobox protein ceh-39): (L4 larva Ce, in situ reporter) PMID:32814896
- lin-41 (Protein lin-41): (Nematoda Life Stage, expression assay) PMID:35622497
- ceh-13 (Homeobox protein ceh-13): (L4 larva Ce, in situ reporter) PMID:32814896
- unc-17 (Vesicular acetylcholine transporter unc-17): (Nematoda Life Stage, in situ reporter) PMID:26705699
- ceh-58 (Homeobox domain-containing protein): (L4 larva Ce, expression assay) PMID:32814896
- zag-1 (Zinc finger E-box-binding homeobox protein zag-1): (L4 larva Ce, in situ reporter) PMID:32814896
- mab-5 (Homeobox protein mab-5): (Nematoda Life Stage, in situ reporter) PMID:35226663; (L4 larva Ce, in situ reporter) PMID:32814896
- unc-8 (Degenerin unc-8): (Nematoda Life Stage, in situ reporter) PMID:33378642
- ceh-74 (Homeobox domain-containing protein): (L4 larva Ce, in situ reporter) PMID:32814896
- cho-1 (High-affinity choline transporter 1): (Nematoda Life Stage, in situ reporter) PMID:26705699
- unc-53 (Adapter protein unc-53;Calponin-homology (CH) domain-containing protein): (Nematoda Life Stage, in situ reporter) PMID:12091307
- ace-2 (Carboxylic ester hydrolase): (Nematoda Life Stage, in situ reporter) PMID:26705699
- nsy-7 (Transcription factor nsy-7): (L4 larva Ce, in situ reporter) PMID:32814896
- ceh-48 (One cut domain family member): (L4 larva Ce, in situ reporter) PMID:32814896
- ceh-41 (Homeobox domain-containing protein): (L4 larva Ce, in situ reporter) PMID:32814896
- ceh-89 (Homeodomain-only protein): (L4 larva Ce, expression assay) PMID:32814896
- unc-3 (Transcription factor unc-3): (Nematoda Life Stage, expression assay) PMID:31902393
- unc-55 (Nuclear hormone receptor unc-55): (Nematoda Life Stage, in situ reporter) PMID:23376536
